Organism: Mus musculus
Source: CellMarker 2.0
Tissue: Ventral posterior hypothalamus (VPH)
Condition: normal

Marker genes (1):
- Slc32a1 (solute carrier family 32 (GABA vesicular transporter), member 1): experiment (PMID 33119507)

Cell type: GABAergic neuron, Ventral posterior hypothalamus (VPH)
Cell Ontology: CL:0000617
Papers: Cellular taxonomy and spatial organization of the murine ventral posterior hypothalamus. eLife 2020 (PMID 33119507)
